# ZIC3 (Zic family zinc finger 3)

Organism: Homo sapiens
Source: ChEA3, GTEx co-expression library
Content: the 300 genes whose expression follows the factor's most closely across GTEx samples

Co-expressed genes (300):
ZIC5, CNPY1, ZIC2, ALS2, EN2, BARHL2, PPFIA4, CACNA1A, KCNK9, TMEM145, PAX6, ZIC4, UNCX, MYT1, CCDC175, KCNC1, SRRM4, CRTAM, MTCL1, SLC35F4, VSX1, MMP24, TRIM67, STRC, AKAIN1,
SRRM3, TIAM1, TMEM178A, XKR7, CHN2, PKD1, MIR124-1HG, GABRA6, BARHL1, NEUROD1, TMEM266, ADAM22, TFAP2E, GRM4, ZFYVE28, CBLN1, TLX3, TMC2, LINC00304, CAMKK2, GRM1, MTCL2, MDGA1, SCN2A, ETV1,
SHF, PRR35, GABRD, CAMK4, GRIN2C, GPR137C, MEGF11, ZIC1, FSTL5, NPTX1, CLVS2, LINC02054, FGF17, MICAL2, GRIK2, SYT2, RBFOX3, NRXN2, KCND2, MCF2L, STXBP5L, KCTD2, SLC8A2, PRRT2, SHISA8,
TMEM132E, CKMT1B, OTX2, ENO2, WSCD2, ADAM11, ZNF382, ZNF521, ZBTB18, DAB2IP, CBLN3, PCDHGC4, TRIM9, FAT2, TRIM3, CA10, CCNP, SLC6A7, CARMIL3, DISP2, NEUROD2, DIRAS2, MAB21L1, PLK5, RGS11,
CHD7, PCDHA8, IGLON5, PCLO, BRICD5, CALN1, SKOR1, GLCE, NRXN3, KLHL3, SPTBN4, KCNAB3, CDH22, C20orf204, ZP2, TMEM151B, PPIP5K1, RNF112, CACNG2, TLE2, UBAP1L, GALNT9, ANK3, NREP, ELAVL3,
GACAT2, FAM131C, PRKCZ-AS1, HECTD4, KIAA0087, ZNF702P, ABCG4, TUBB4A, FGF3, MAPK8IP3, RIT2, RELN, SRGAP3, ACAP3, AMER3, VAX2, SH3GL2, SYT4, CERS5, TNFRSF25, PKIB, PAK5, LINC02010, KCNA1, MAST1,
MADD, PAXIP1, CDH18, LINC01772, GRIA4, STXBP1, OR1F1, UNC80, VWC2, CLK4, CELSR3, RAB37, LCN8, KIAA0513, ZNF30, SLC12A5, PTPRR, SYNGR1, PHEX-AS1, TRPM3, VPS53, ABLIM1, OIP5-AS1, NPFFR1, CCDC177,
RPAP2, SCRT2, ARHGEF33, RAB26, PISD, ADAM20P1, MORN1, CROCCP3, PLEKHD1, YPEL4, RASGEF1C, STARD4-AS1, PSD3, PCDHA5, LZTS3, DGCR5, POLB, GPR83, L1CAM, RIMS1, GRID2, TRIM46, IGSF21, HPCAL1, GNG13,
PPM1H, LRRC74BNL, TENM1, KCNK1, TRIM11, RHBDL1, SLC22A31, GALNT13, IQSEC3, TRMT9B, PVALEF, KCNJ3, LUC7L3, HTR5A, KCNT1, KRTAP5-AS1, LINC02693, POLR3F, CADM3, SYNE1, NHLH2, GPR158, SLC1A6, FGF9, CADPS2,
SSPOP, CRTC1, PURG, ATP6V1G2, STX1B, MAP3K12, ANKS6, SAMD14, RASGRF1, LINC02110, GRIPAP1, RUFY2, ADAMTS18, SPOCK2, GOLGA7B, ATP2B2, CNTN6, CDH15, GRAMD1B, SBK1, COL13A1, IGDCC3, SNAP25, STRCP1, KLC2,
NMNAT2, EPB41, ARVCF, CACNB4, CACNA1B, FBXO44, SPHKAP, KCTD8, PCBP4, SPTAN1, TMEM120B, ZNF157, PDZD7, C2CD5, LINC02552, RAB3IP, TDRKH-AS1, OPCML, CDR2L, ADD2, PCDHA2, RTN4R, FAM131B, PPP2R5B, SALL2,
KCTD6, PTH2, CDH10, SS18L1, SFI1, PCDHA11, C14orf132, BSN, CLSTN3, ASIC3, GPR162, NISCH, AJM1, CPLX4, B4GALNT1, NDRG4, MICAL3, TRANK1, SYT9, ARHGAP21, PCBP3, WAC, CNKSR2, NDRG3, ZNF549
